Organism: Gallus gallus
Source: Gene Ontology annotations
Aspect: biological process
Evidence codes: IEA electronic annotation; IMP mutant phenotype

Genes annotated directly (3):
- CHRD (chordin): involved in, IEA
- SMO (smoothened, frizzled class receptor): involved in, IEA
- SHH (sonic hedgehog): involved in, IMP PMID:15746914

Further genes annotated to more specific terms (3):
ASCL1 DLL4 FOXN4

GO term: spinal cord dorsal/ventral patterning
The process that regulates the coordinated growth and differentiation that establishes the non-random dorsal-ventral spatial arrangement of the spinal cord.
Identifier: GO:0021513
Synonyms: spinal cord dorsal-ventral patterning; spinal cord dorsoventral patterning
Parent terms: is a dorsal/ventral pattern formation; part of spinal cord patterning
Child terms with annotated genes: ventral spinal cord interneuron fate commitment (3)
